Gene list: gabrg1
Species: Homo sapiens
Database: Harmonizome dataset GeneRIF Biological Term Annotations
Description: gamma-aminobutyric acid (GABA) A receptor, gamma 1. The protein encoded by this gene belongs to the ligand-gated ionic channel family. It is an integral membrane protein and plays an important role in inhibiting neurotransmission by binding to the benzodiazepine receptor and opening an integral chloride channel. This gene is clustered with three other family members on chromosome 4. [provided by RefSeq, Jul 2008] (NCBI Entrez Gene Database, 2565)
Set type: biological term
Association: gene-biological term associations from literature-supported statements describing functions of genes
Measurement: association by literature curation

Genes (3):
GABRA1 GABRA2 GABRG1
